Organism: Homo sapiens
Source: TransmiR v3, ChIP-seq

Level 1: binding at a predicted promoter (42):
- hsa-mir-10396a
- hsa-mir-10396b
- hsa-mir-10401
- hsa-mir-1205
- hsa-mir-1206
- hsa-mir-1207
- hsa-mir-12136
- hsa-mir-1234
- hsa-mir-1244-1
- hsa-mir-1258
- hsa-mir-1302-10
- hsa-mir-1302-3
- hsa-mir-203b
- hsa-mir-3168
- hsa-mir-3648-1
- hsa-mir-3648-2
- hsa-mir-3664
- hsa-mir-4267
- hsa-mir-4429
- hsa-mir-4530
- hsa-mir-4686
- hsa-mir-4712
- hsa-mir-4729
- hsa-mir-4737
- hsa-mir-4745
- hsa-mir-5087
- hsa-mir-5093
- hsa-mir-5692c-2
- hsa-mir-589
- hsa-mir-6515
- hsa-mir-6724-1
- hsa-mir-6724-2
- hsa-mir-6724-3
- hsa-mir-6724-4
- hsa-mir-6730
- hsa-mir-6753
- hsa-mir-6764
- hsa-mir-6813
- hsa-mir-6859-2
- hsa-mir-6859-4
- hsa-mir-92b
- hsa-mir-9898

Level 2: binding at a promoter supported by high-throughput data (27):
- hsa-mir-1204
- hsa-mir-3150a
- hsa-mir-6859-3
- hsa-mir-6849
- hsa-mir-5009
- hsa-mir-4756
- hsa-mir-1266
- hsa-mir-6775
- hsa-mir-765
- hsa-mir-4485
- hsa-mir-1278
- hsa-mir-548a-3
- hsa-mir-3610
- hsa-mir-762
- hsa-mir-630
- hsa-mir-203a
- hsa-mir-6878
- hsa-mir-939
- hsa-mir-4448
- hsa-mir-6508
- hsa-mir-4651
- hsa-mir-1825
- hsa-mir-6844
- hsa-mir-5094
- hsa-mir-21
- hsa-mir-548d-1
- hsa-mir-3121

Transcription factor: NCAPG (non-SMC condensin I complex subunit G)
